Organism: Homo sapiens
Source: miEAA, miRTarBase mature

microRNAs (34):
hsa-miR-1236-3p hsa-miR-1271-5p hsa-miR-143-3p hsa-miR-181a-5p hsa-miR-181b-5p hsa-miR-181c-5p hsa-miR-181d-5p hsa-miR-183-5p hsa-miR-1972 hsa-miR-205-5p hsa-miR-27a-3p hsa-miR-27b-3p hsa-miR-3124-3p hsa-miR-3660 hsa-miR-378a-5p hsa-miR-4262 hsa-miR-4267 hsa-miR-4457 hsa-miR-4526 hsa-miR-4770 hsa-miR-4793-5p hsa-miR-501-5p hsa-miR-513a-5p hsa-miR-604 hsa-miR-6088
hsa-miR-647 hsa-miR-670-3p hsa-miR-6780a-3p hsa-miR-6881-3p hsa-miR-7111-3p hsa-miR-8064 hsa-miR-877-3p hsa-miR-889-5p hsa-miR-96-5p

microRNA set: SLC25A25
